# Musculoskeletal Abnormalities

Organism: Homo sapiens
Source: miEAA, MNDR precursor

microRNAs (135):
hsa-mir-218-2 hsa-mir-521-2 hsa-mir-378d-1 hsa-mir-151a hsa-mir-521-1 hsa-mir-1302-6 hsa-mir-550b-2 hsa-mir-3130-2 hsa-mir-26a-2 hsa-mir-516b-1 hsa-let-7f-2 hsa-mir-1302-8 hsa-mir-29b-2 hsa-mir-514a-1 hsa-mir-320b-2 hsa-mir-1302-4 hsa-let-7a-1 hsa-mir-1285-2 hsa-mir-550a-3 hsa-mir-550a-1 hsa-mir-24-2 hsa-mir-512-2 hsa-mir-1302-3 hsa-mir-548a-3 hsa-mir-550b-1
hsa-mir-129-1 hsa-mir-516b-2 hsa-mir-486-1 hsa-mir-135a-1 hsa-mir-101-2 hsa-mir-1184-1 hsa-let-7a-2 hsa-mir-103a-2 hsa-mir-509-1 hsa-mir-128-2 hsa-mir-548d-2 hsa-let-7a-3 hsa-mir-181b-2 hsa-mir-124-1 hsa-mir-124-2 hsa-mir-450a-1 hsa-mir-526a-2 hsa-mir-514a-3 hsa-mir-125b-1 hsa-mir-451a hsa-mir-29b-1 hsa-mir-7-2 hsa-mir-320d-1 hsa-mir-513a-2 hsa-mir-376a-2
hsa-mir-548d-1 hsa-mir-153-2 hsa-mir-101-1 hsa-mir-3179-3 hsa-mir-19b-2 hsa-mir-3179-1 hsa-mir-203a hsa-mir-105-2 hsa-mir-516a-1 hsa-mir-9-1 hsa-mir-512-1 hsa-mir-7-3 hsa-mir-329-1 hsa-mir-181a-2 hsa-mir-16-2 hsa-mir-514a-2 hsa-mir-125b-2 hsa-mir-196a-1 hsa-mir-194-2 hsa-mir-138-2 hsa-mir-1972-1 hsa-mir-320c-2 hsa-mir-26a-1 hsa-mir-519a-2 hsa-mir-9-3
hsa-mir-129-2 hsa-mir-105-1 hsa-mir-24-1 hsa-mir-92a-2 hsa-mir-526a-1 hsa-mir-1233-2 hsa-mir-199a-1 hsa-mir-218-1 hsa-let-7f-1 hsa-mir-196a-2 hsa-mir-450a-2 hsa-mir-663a hsa-mir-548a-2 hsa-mir-138-1 hsa-mir-135a-2 hsa-mir-128-1 hsa-mir-548a-1 hsa-mir-3130-1 hsa-mir-1285-1 hsa-mir-513a-1 hsa-mir-378d-2 hsa-mir-515-2 hsa-mir-1302-1 hsa-mir-30c-1 hsa-mir-516a-2
hsa-mir-124-3 hsa-mir-153-1 hsa-mir-550a-2 hsa-mir-320c-1 hsa-mir-320d-2 hsa-mir-194-1 hsa-mir-941-3 hsa-mir-1233-1 hsa-mir-664a hsa-mir-3179-2 hsa-mir-519a-1 hsa-mir-9-2 hsa-mir-16-1 hsa-mir-199a-2 hsa-mir-103b-1 hsa-mir-518a-2 hsa-mir-30c-2 hsa-mir-518a-1 hsa-mir-181b-1 hsa-mir-376a-1 hsa-mir-371a hsa-mir-329-2 hsa-mir-1302-2 hsa-mir-1302-5 hsa-mir-941-1
hsa-mir-1302-7 hsa-mir-181a-1 hsa-mir-7-1 hsa-mir-103b-2 hsa-mir-320b-1 hsa-mir-515-1 hsa-mir-509-3 hsa-mir-103a-1 hsa-mir-509-2 hsa-mir-941-4
